# rco-miR156b

Organism: Mus musculus
Source: DIANA-TarBase v9

Targets supported by HITS-CLIP (4):
Clk4 Cltc Ppp6c Rab21
